Gene set: Aneurysm, Dissecting
Species: Homo sapiens
Database: Harmonizome dataset HuGE Navigator Gene-Phenotype Associations
Set type: phenotype
Association: gene-phenotype associations by automated GWAS curation
Measurement: genetic association by text-mining

Genes (19):
- TGFBR2 (transforming growth factor beta receptor 2)
- ACTA2 (actin alpha 2, smooth muscle)
- TGFBR1 (transforming growth factor beta receptor 1)
- FBN1 (fibrillin 1)
- MMP9 (matrix metallopeptidase 9)
- SMAD3 (SMAD family member 3)
- MTHFR (methylenetetrahydrofolate reductase)
- TNF (tumor necrosis factor)
- AGT (angiotensinogen)
- LOXL1 (lysyl oxidase like 1)
- MMP8 (matrix metallopeptidase 8)
- MMP2 (matrix metallopeptidase 2)
- HSPA8 (heat shock protein family A (Hsp70) member 8)
- COL3A1 (collagen type III alpha 1 chain)
- GPX1 (glutathione peroxidase 1)
- MMP3 (matrix metallopeptidase 3)
- NOS3 (nitric oxide synthase 3)
- ACE (angiotensin I converting enzyme)
- THBS2 (thrombospondin 2)
